Organism: Homo sapiens
Source: Harmonizome dataset Pathway Commons Protein-Protein Interactions
Set type: interacting protein
Association: protein-protein associations from low-throughput or high-throughput protein-protein interaction data
Measurement: association by data aggregation

Genes (435):
IPO5, CNTNAP2, ASPH, UBA1, NPC1, CD9, DDOST, ENO3, HSPA5, IRAK2, EHD1, GLMN, PSMA2, TRMT61B, PPP3R1, EIF5A, SNX2, ACSL3, ATP5F1A, HM13, GEMIN4, MAP7, COG1, SERBP1, CSE1L,
PSMB1, PPIB, PLEK2, KPNB1, PFKP, NADSYN1, UBC, MAPK8, DSP, COPS3, HSPB1, LAP3, CFL1, SEM1, PSMA7, SURF4, PRPS2, FLNA, STUB1, CBS, KLC4, CLTA, FYCO1, YWHAB, UNC45A,
ACTG1, ANPEP, VAMP2, HACE1, SPATA24, PCP4L1, BZW1, BPNT1, NUDT3, SCP2, XPOT, PAFAH1B1, SPTBN1, CLPTM1L, XPO7, DYNLL1, GRB10, ACSS2, TBK1, IRAK4, TLK2, PFKM, TLN1, CALCOCO2, PTP4A3,
SAMHD1, CKMT1A, SQOR, IPO4, ITGA11, TUBB6, HSPA6, UBXN1, TWF2, RAB3C, PDXK, PCBP1, RAB7A, TAGLN2, MYH11, TRIM28, CNNM3, YIPF5, COPS2, CCDC47, TPI1, MYL6, COPA, FUBP1, ACACA,
TTC39B, PEBP1, CKM, ENO1, RAB10, CAND1, ALYREF, LOX, PSMA5, MX1, UBR1, PAICS, PYGB, COPG1, SERPINB1, ANXA11, SKP1, CLTCL1, CES2, STRN3, PALD1, TUBA4B, NUP188, EEF1A1, SERPINH1,
ILF3, SET, OXCT1, ANKAR, HADHA, HIRIP3, QDPR, CAB39, TAB2, IRAK1, PSMA6, ECPAS, YBX1, PGAM1, TUBB, RRBP1, DNAJB6, AIP, UBE2O, PSMA3, ARFGEF2, MYH9, IQGAP1, EXOC4, RAB11A,
PDCD6, BOLA2, SEC61A1, WDR11, MYO1E, MROH1, RACK1, UBE2V1, RAB11B, EGFR, TUBA1C, ALB, COPS6, ELMO1, OXSR1, CUL4A, ARCN1, TUBA1A, PSMB2, SRP68, COPS7B, C11orf58, STARD10, SEPTIN2, FAR1,
MYL6B, RAB35, EPB41L2, SYN2, CALM1, BAG6, IQGAP2, VAC14, FLNC, GPA33, HUWE1, PGD, SRP14, DTYMK, MYO1B, MYL12B, PRKCA, SERPINB6, RAB14, TPM3, RPTOR, ARHGAP1, SVOPL, ANXA2, KIF5B,
EFHD2, GPC4, RAB5C, FNTB, MMS19, STAT1, UBE3B, CAPZB, MSN, MAPRE1, SMG1, CALB1, PCP4, ABCC1, TALDO1, CCDC22, DNAAF5, FASN, TUBA1B, FANCD2, COG4, IQSEC1, STT3B, DPYSL2, CDIPT,
PSMB7, OLA1, COPS7A, SLC39A14, THBS1, ATP1A1, HSP90AA1, TLR4, COPB2, UBQLN1, RCC2, COG6, IQGAP3, ATP6V1G2, LDHA, CEP290, EZR, FLG2, LDHAL6A, DNAJA1, FBXO2, TUBB4B, HES4, ATP6V1B2, MYO1F,
ALDOA, DRC4, SEPTIN9, DNAJB1, ANXA7, DDAH1, DTD1, CAPZA2, BABAM2, RSU1, FH, PLS1, PLIN3, NEFM, HNRNPF, LPCAT2, ARAF, UBR2, DSTN, TUBB2A, GNAI1, AP3S1, SLC5A3, COPS4, AGR2,
CAPZA1, ACTA2, STXBP1, PRKDC, PFKL, RAC2, COPS5, CUL2, PCNA, TUBA4A, AIMP1, JAK1, TP53I3, PIP4K2C, STT3A, PTPN11, MBOAT7, GPN1, RNH1, PSMB6, SEC16A, TRIM21, DNM1, ACTB, FIG4,
FSCN1, GDI2, TRMT2A, MVB12A, PKM, TUBB3, NF1, MAPK3, MLF2, MSR1, XPO1, ZW10, TIRAP, NAP1L1, LASP1, TPT1, PSMB3, CYFIP1, HBA2, RAC1, ARHGDIB, KNTC1, CUL3, HRNR, COPS8,
SNRNP200, NTPCR, PGK1, DNM2, UBE2K, PFDN2, DYNC1H1, MAP1B, TMEM259, PHGDH, SEPTIN7, COPB1, SGTA, HNRNPA2B1, MRPL16, HSPA9, IGHG1, CKB, CALU, SLC25A3, ESYT1, PSMA1, MINPP1, GUK1, UBE2D2,
MDH1, STAT3, VSNL1, DCTN2, P4HA1, CASP3, EXOC1, SGPL1, COPG2, DNAJB4, ARRB1, ATP6V1H, MAG, ACSL4, ACTN1, FANCI, PPIA, CRISPLD2, PPP2R1A, DSG1, LGALS4, MYO6, ST13P4, RAB1A, PFKFB2,
PTER, SEC23A, NEDD4, NCKAP1, IRF7, NPM1, MYO1C, GAPDH, ARF1, XPO5, PRDX1, PEA15, BZW2, GDI1, SRP72, RCN2, TNPO1, GNE, G6PD, EMD, HADHB, FLNB, ASAH1, COASY, PDIA3,
SPTAN1, PSMA4, TKFC, PDS5A, CLTC, ECH1, CPLX1, PLCD3, DRG1, STING1, RAB5B, PSMB5, GSTM1, COPZ1, SH3BGRL2, UCHL1, PLA2G4A, AP1B1, SMN2, VPS35, OSBP, CAPG, HMGB1, ANGPT2, ERC2,
IQCB1, TMPO, DCD, MYH14, TUBB8, BAG1, HSPA8, RAN, GEMIN2, SUPT16H

Gene set: LTN1
listerin E3 ubiquitin protein ligase 1. Like most RING finger proteins, LTN1 functions as an E3 ubiquitin ligase (Chu et al., 2009 [PubMed 19196968]).[supplied by OMIM, Nov 2010] (NCBI Entrez Gene Database, 26046)
Link: http://www.ncbi.nlm.nih.gov/gene/26046
